# pulmonary embolism

Organism: Mus musculus
Source: Rat Genome Database disease ontology annotations
Evidence codes: IAGP association of genotype and phenotype; IMP mutant phenotype; ISO sequence orthology

An artery disease characterized by a blockage of the main artery of the lung or one of its branches by a substance that has travelled from elsewhere in the body, e.g. a blood clot.

Genes annotated directly (48):
- Plau (plasminogen activator, urokinase): ISO from CTD PMID:1098216
- Ccn2 (cellular communication network factor 2): ISO PMID:19602618
- Mertk (MER proto-oncogene tyrosine kinase): IAGP PMID:15130911; ISO from CTD PMID:19028587
- Cx3cr1 (C-X3-C motif chemokine receptor 1): treatment, ISO PMID:23578461
- Edn1 (endothelin 1): severity, ISO PMID:20559433
- Nos3 (nitric oxide synthase 3, endothelial cell): ISO PMID:17219957
- F2 (coagulation factor II): ISO from ClinVar PMID:25741868 | susceptibility, ISO PMID:25316662
- F5 (coagulation factor V): ISO PMID:14996674; ISO from ClinVar PMID:25741868
- Mybpc3 (myosin binding protein C, cardiac): ISO from ClinVar PMID:22958901
- Tbxas1 (thromboxane A synthase 1, platelet): ISO PMID:12639842
- Sptlc1 (serine palmitoyltransferase, long chain base subunit 1): ISO from ClinVar PMID:11242114
- Xdh (xanthine dehydrogenase): ISO from CTD PMID:2510358
- Mmp2 (matrix metallopeptidase 2): ISO PMID:16304337
- Col4a1 (collagen, type IV, alpha 1): ISO from ClinVar PMID:25741868
- Cat (catalase): ISO from CTD PMID:2510358
- Htr4 (5 hydroxytryptamine (serotonin) receptor 4): ISO PMID:25785024
- Eif2s3x (eukaryotic translation initiation factor 2, subunit 3, structural gene X-linked): ISO from ClinVar PMID:25741868
- F3 (coagulation factor III, tissue factor): ISO PMID:27542118
- F13a1 (coagulation factor XIII, A1 subunit): ISO PMID:12958612
- Mthfr (methylenetetrahydrofolate reductase): ISO from CTD PMID:19123085
- Proc (protein C): ISO PMID:10936861; ISO from ClinVar PMID:1347608
- Pros1 (protein S (alpha)): ISO from ClinVar PMID:10613647; ISO PMID:12907438
- Cx3cl1 (C-X3-C motif chemokine ligand 1): treatment, ISO PMID:23578461
- Bhmt (betaine-homocysteine methyltransferase): susceptibility, ISO PMID:37203835
- Kcna1 (potassium voltage-gated channel, shaker-related subfamily, member 1): ISO from ClinVar PMID:28492532
- Mmp9 (matrix metallopeptidase 9): ISO PMID:16304337
- Serpinf2 (serine (or cysteine) peptidase inhibitor, clade F, member 2): severity, IMP PMID:12911586
- Hp (haptoglobin): ISO PMID:17203959; ISO PMID:19566548; ISO PMID:19943874; 1 more
- Tbxa2r (thromboxane A2 receptor): ISO from CTD PMID:7740511
- Ccl2 (C-C motif chemokine ligand 2): ISO PMID:16814320
- Thbd (thrombomodulin): ISO from CTD PMID:7811989
- Nppb (natriuretic peptide type B): disease progression, ISO PMID:23562569
- Gc (vitamin D binding protein): ISO PMID:17203959
- Fto (FTO alpha-ketoglutarate dependent dioxygenase): ISO PMID:25161014
- Selenon (selenoprotein N): ISO from ClinVar PMID:12192640
- Serpinc1 (serine (or cysteine) peptidase inhibitor, clade C (antithrombin), member 1): ISO from ClinVar PMID:25741868
- Epo (erythropoietin): ISO from CTD PMID:12670338
- Fgg (fibrinogen gamma chain): ISO PMID:22014850
- Hrg (histidine-rich glycoprotein): ISO from ClinVar PMID:25741868
- Dab2ip (disabled 2 interacting protein): ISO from CTD PMID:20622881; ISO PMID:20622881
- Fga (fibrinogen alpha chain): ISO from CTD PMID:10910940; ISO PMID:22014850; ISO from ClinVar PMID:25741868
- Plat (plasminogen activator, tissue): ISO from CTD PMID:1899825
- Dnase1l3 (deoxyribonuclease 1-like 3): ISO from ClinVar PMID:25741868
- Vcam1 (vascular cell adhesion molecule 1): ISO PMID:19915157
- Fgb (fibrinogen beta chain): ISO PMID:22014850
- Serpine1 (serine (or cysteine) peptidase inhibitor, clade E, member 1): ISO from ClinVar
- Klkb1 (kallikrein B, plasma 1): ISO from CTD PMID:25339356
- Mfn2 (mitofusin 2): ISO from ClinVar PMID:25741868

Shown not to apply (1):
- F2 : no association, ISO PMID:25316662

Further genes annotated to more specific terms (2):
Smarcal1 Cftr

Identifier: DOID:9477
Synonyms: pulmonary artery embolism; pulmonary embolisms; pulmonary embolus; pulmonary thromboembolism; pulmonary thromboembolisms
Parent terms: is a pulmonary artery disease; is a Embolism
Child terms with annotated genes: Schimke immuno-osseous dysplasia (1); pulmonary embolism and infarction (1)
